Organism: Caenorhabditis elegans
Source: Alliance of Genome Resources disease annotations
Evidence codes: IEA electronic annotation; IMP mutant phenotype

Associated genes (35):
- act-1 (Actin-1): implicated via orthology, IEA based on Act88F (Dme)
- act-2 (Actin-2): implicated via orthology, IEA based on Act88F (Dme)
- act-4 (Actin;Actin-4): implicated via orthology, IEA based on Act88F (Dme)
- alp-1 (LIM zinc-binding domain-containing protein;PDZ and LIM domain protein Zasp): implicated, IMP (tm1137) PMID:19261811
- ampd-1 (AMP deaminase): implicated via orthology, IEA based on AMPD1 (Hsa)
- atgl-1 (PNPLA domain-containing protein;Patatin-like phospholipase domain-containing protein atgl-1): implicated via orthology, IEA based on PNPLA2 (Hsa)
- ced-1 (Cell death abnormality protein 1): implicated via orthology, IEA based on drpr (Dme), megf10 (Dre)
- cle-1 (Collagen alpha-1(XVIII) chain;Endostatin domain-containing protein;Fibronectin type-III domain-containing protein): implicated via orthology, IEA based on Mp (Dme)
- clh-2 (Chloride channel protein): implicated via orthology, IEA based on ClC-a (Dme)
- clh-3 (Chloride channel protein;Chloride channel protein clh-3): implicated via orthology, IEA based on ClC-a (Dme)
- clh-4 (Chloride channel protein): implicated via orthology, IEA based on ClC-a (Dme)
- dyn-1 (Dynamin): implicated via orthology, IEA based on Dnm2 (Mmu)
- F56F11.4 (AAA+ ATPase domain-containing protein): implicated via orthology, IEA based on RPT6 (Sce)
- fln-1 (Calponin-homology (CH) domain-containing protein;FiLamiN (actin binding protein) homolog): implicated via orthology, IEA based on cher (Dme)
- glb-14 (Globin domain-containing protein): implicated via orthology, IEA based on MB (Hsa)
- glb-34 (Globin domain-containing protein): implicated via orthology, IEA based on MB (Hsa)
- golg-2 (Golgin subfamily A conserved domain-containing protein): implicated via orthology, IEA based on GOLGA2 (Hsa)
- hmgr-1 (3-hydroxy-3-methylglutaryl coenzyme A reductase): implicated via orthology, IEA based on Hmgcr (Dme)
- ketn-1 (Kettin homolog): implicated via orthology, IEA based on sls (Dme)
- let-2 (Collagen alpha-2(IV) chain): implicated via orthology, IEA based on Col4a1 (Dme)
- lev-11 (Levamisole resistant protein 11;Tropomyosin;Tropomyosin isoforms a/b/d/f;Tropomyosin isoforms c/e): implicated via orthology, IEA based on TPM2 (Hsa)
- lmn-1 (Lamin-1): implicated via orthology, IEA based on Lam (Dme), LamC (Dme)
- M18.3 (Asparagine synthetase domain-containing protein): implicated via orthology, IEA based on Asnsd1 (Mmu)
- mtm-1 (Phosphatidylinositol-3,5-bisphosphate 3-phosphatase mtm-1): implicated via orthology, IEA based on mtm (Dme)
- myo-1 (Myosin-1): implicated via orthology, IEA based on Mhc (Dme)
- myo-2 (Myosin-2): implicated via orthology, IEA based on Mhc (Dme)
- myo-3 (Myosin-3): implicated via orthology, IEA based on Mhc (Dme)
- myo-5 (MYOsin heavy chain structural genes): implicated via orthology, IEA based on Mhc (Dme)
- pfn-1 (Profilin-1): implicated via orthology, IEA based on chic (Dme)
- pfn-2 (Profilin-2): implicated via orthology, IEA based on chic (Dme)
- pfn-3 (Profilin-3): implicated via orthology, IEA based on chic (Dme)
- rpt-6 (26S proteasome regulatory subunit 8): implicated via orthology, IEA based on RPT6 (Sce)
- sca-1 (Calcium-transporting ATPase): marker via orthology, IEA based on Atp2a1 (Rno)
- tdp-1 (Tar DNA-binding protein homolog 1): implicated via orthology, IEA based on TARDBP (Hsa)
- unc-54 (Myosin-4): implicated via orthology, IEA based on Mhc (Dme)

Further genes annotated to more specific terms (273):
aars-2 amph-1 anc-1 anoh-1 ant-1.1 ant-1.2 ant-1.3 ant-1.4 apl-1 asah-1 asah-2 asd-1 atn-1 atp-1 B0228.7 baf-1 bgnt-1.1 bgnt-1.2 bgnt-1.3 bgnt-1.4 bgnt-1.5 bgnt-1.6 bgnt-1.7 bgnt-1.8 C26D10.3
C27H6.9 C29A12.6 C45B2.6 C47E12.2 C47G2.3 C53A5.17 cav-1 cav-2 cdc-48.1 cdc-48.2 cdh-4 cebp-2 ced-9 chn-1 cka-1 cka-2 ckb-1 ckb-2 ckb-3 ckb-4 clp-1 clp-7 coa-5 cox-10 cox-11
cox-15 cox-6A cox-6B cpl-1 cps-6 cri-2 ctl-1 ctl-2 ctl-3 ctn-1 ctns-1 cua-1 daf-12 daf-16 daf-7 dbl-1 dgn-1 dgn-2 dhc-1 dna-2 dnj-13 dnj-24 dpm-3 dyb-1 dyc-1
dys-1 eat-3 egl-19 eif-2alpha eif-2Bepsilon elp-1 emb-9 emr-1 etr-1 eya-1 F23F1.5 F25B4.7 F26E4.7 F32D8.5 F38B2.4 F45G2.9 F53E2.2 F56C11.3 fbxl-2 fce-1 fdx-2 fer-1 fis-1 fis-2 flad-1
fox-1 frg-1 fzo-1 gipc-1 gipc-2 gldi-4 glp-4 gsr-1 gst-10 gst-23 har-1 hif-1 hlh-1 hmg-5 hmgs-1 hpo-8 hrpa-1 hsf-1 hsp-12.1 hsp-12.2 hsp-12.3 hsp-12.6 hsp-17 hsp-25 hsp-90
ifa-1 ifa-3 ifb-2 ifc-1 igdb-2 ina-1 inpp-5K ipla-2 ipla-3 iscu-1 jph-1 K03B8.6 K08D12.3 kdp-1 kin-19 lam-3 lbp-5 lbp-6 lbp-7 lbp-8 lbp-9 lea-1 lem-2 let-363 let-60
lge-1 lpin-1 ltd-1 mbl-1 mec-12 mec-5 memb-1 memb-2 mfb-1 micu-1 mlc-1 mlc-2 mlc-3 mlc-5 mlc-7 msi-1 mtm-3 mtm-6 mtm-9 mttu-1 mua-6 mup-2 nbet-1 nex-2 nhl-1
nhr-48 orai-1 pabp-2 pax-3 pdcd-2 pfk-1.1 polg-1 ppk-1 ptpn-22 pus-1 qui-1 R02F2.1 R04A9.7 R07E5.7 rig-6 rilp-1 rme-2 rnh-1.0 rnr-1 rnr-2 rsks-1 rsp-3 sax-3 scav-1 scav-2
scav-3 scav-4 scav-5 scav-6 sco-1 sdhb-1 sdpn-1 sgca-1 sgcb-1 sgn-1 slo-1 slt-1 snf-6 soc-3 sod-2 sod-3 sqd-1 sqst-1 sqst-2 sqst-3 sqst-4 srp-2 sta-1 stim-1 stn-1
stn-2 suca-1 T07A5.1 T07D3.4 T19D12.4 T23B5.4 tag-335 tbg-1 timm-23 timp-1 tmd-2 tnc-2 tnt-2 tnt-3 tnt-4 tomm-20 top-3A trip-4 trpp-11 tsfm-1 tsr-1 twnk-1 unc-22 unc-30 unc-39
unc-45 unc-68 unc-75 unc-83 unc-89 unc-97 vab-10 vab-23 viln-1 W01C8.5 W02B3.4 W02B3.7 wah-1 Y22D7AL.11 Y32H12A.7 Y92H12A.2 yars-2 zak-1 ZK1128.7 ZK930.2 zmp-5 zmp-6 zyg-12

Disease: myopathy
A muscular disease in which the muscle fibers do not function resulting in muscular weakness.
Identifier: DOID:423
Synonyms: Myopathic Condition; Myopathic Conditions; Myopathies
Parent terms: is a muscle tissue disease
Child terms with annotated genes: X-linked myopathy with excessive autophagy (2); myoglobinuria (2); myofibrillar myopathy (21); King Denborough syndrome (1); congenital myopathy (67); myopathy with extrapyramidal signs (1); myositis (45); mitochondrial myopathy (44); muscular atrophy (46); polymyalgia rheumatica (2); Tubular Aggregate Myopathies (2); Myopathy with myalgia, increased serum creatine kinase, and with or without episodic rhabdomyolysis (1); myopathy of extraocular muscle (1); muscular dystrophy (141)
